# tRNA (m2G10) methyltransferase complex

Organism: Drosophila melanogaster
Source: Gene Ontology annotations
Aspect: cellular component
Evidence codes: IBA biological aspect of ancestor; ISS sequence or structural similarity

A protein complex required for the methylation of the guanosine nucleotide at position 10 (m2G10) in tRNA. In S. cerevisiae, this complex consists of at least two subunits, Trm11p and Trm112p.

Genes annotated directly (2):
- Trmt112 (tRNA methyltransferase subunit 11-2): part of, ISS; IBA
- CG1074 (uncharacterized protein): part of, ISS

Identifier: GO:0043528
Parent terms: is a tRNA methyltransferase complex
